# Mouse 257 L5 PPP

Organism: Mus musculus
Source: Enrichr library Allen Brain Atlas 10x scRNA 2021
Set type: marker genes of a cell type
Resource: https://portal.brain-map.org/

Up-regulated or higher (22):
Col23a1, Cdh7, Cds1, Fgfr1, Tmem196, Angpt1, Abca8b, Pknox1, Bmper, Pcgf5, Vat1l, Lpp, Ipmk, Emb, Tmtc1, Pole4, Zfp64, Stxbp4, Mt1, Mta3, Ralgapa2, Npsr1

Down-regulated or lower (26):
- Aff3 (AF4/FMR2 family, member 3)
- Amph (amphiphysin)
- Ap2a2 (adaptor-related protein complex 2, alpha 2 subunit)
- Arfgef3 (ARFGEF family member 3)
- B3galt1 (UDP-Gal:betaGlcNAc beta 1,3-galactosyltransferase, polypeptide 1)
- Cd47 (CD47 antigen (Rh-related antigen, integrin-associated signal transducer))
- Cntn5 (contactin 5)
- Cplx2 (complexin 2)
- Dnm3 (dynamin 3)
- Eps15 (EGFR pathway substrate 15)
- Gabrg3 (gamma-aminobutyric acid type A receptor, subunit gamma 3)
- Gria1 (glutamate receptor, ionotropic, AMPA1 (alpha 1))
- Hmgn3 (high mobility group nucleosomal binding domain 3)
- Kcnab1 (potassium voltage-gated channel, shaker-related subfamily, beta member 1)
- Kcnd3 (potassium voltage-gated channel, Shal-related family, member 3)
- Nav2 (neuron navigator 2)
- Nrn1 (neuritin 1)
- Olfm1 (olfactomedin 1)
- Pde4d (phosphodiesterase 4D, cAMP specific)
- Ptprg (protein tyrosine phosphatase receptor type G)
- Rapgef4 (Rap guanine nucleotide exchange factor (GEF) 4)
- Rasgef1b (RasGEF domain family, member 1B)
- Rph3a (rabphilin 3A)
- Smarca2 (SWI/SNF related BAF chromatin remodeling complex subunit ATPase 2)
- Tjp1 (tight junction protein 1)
- Trim9 (tripartite motif-containing 9)
